Phenotype: normal protein localization to cell cortex of cell tip during vegetative growth
Species: Schizosaccharomyces pombe
Database: PomBase single-locus phenotype annotations
Description: A cell phenotype observed in the vegetative growth phase of the life cycle in which the localization of a protein to the cell cortex of the cell tip is normal (i.e. indistinguishable from wild type).
Identifier: FYPO:0007451
Synonyms: normal protein localisation to cell cortex of cell tip during vegetative growth; normal protein localization to cell tip cortex during vegetative growth
Parent terms: is a normal protein localization to cell cortex of cell tip

Genes whose perturbation gives this phenotype (9):
- plo1 (Polo kinase Plo1): plo1-S402A (amino_acid_mutation, Not assayed or wild type, microscopy) PMID:27746023; plo1-S402E (amino_acid_mutation, Not assayed or wild type, microscopy) PMID:27746023
- bud6 (actin-interacting protein 3): bud6delta (deletion, microscopy) PMID:12789340
- fic1 (contractile ring-membrane anchor Fic1): fic1delta (deletion, microscopy) PMID:23093943
- sty1 (mitogen-activated protein kinase Sty1): sty1delta (deletion, microscopy) PMID:27746023; sty1-T97A (amino_acid_mutation, Not assayed or wild type, microscopy) PMID:27746023
- for3 (formin For3): for3-N (partial_amino_acid_deletion, Not assayed or wild type, microscopy) PMID:15809031
- pom1 (DYRK family cell polarity protein kinase Pom1): pom1delta (deletion, microscopy) PMID:12789340
- atf1 (Atf-CREB family transcription factor Atf1): atf1delta (deletion, microscopy) PMID:27746023
- tea2 (kinesin family plus-end directed microtubule motor Tea2): tea2-1 (amino_acid_mutation, Not assayed or wild type, microscopy) PMID:12789340
- tea4 (tip elongation aberrant protein Tea4): tea4delta (deletion, microscopy) PMID:19597328
